Gene set: NUDT16L1
Species: Homo sapiens
Database: Harmonizome dataset Pathway Commons Protein-Protein Interactions
Description: nudix (nucleoside diphosphate linked moiety X)-type motif 16-like 1.  (NCBI Entrez Gene Database, 84309)
Link: http://www.ncbi.nlm.nih.gov/gene/84309
Set type: interacting protein
Association: protein-protein associations from low-throughput or high-throughput protein-protein interaction data
Measurement: association by data aggregation

Genes (452):
SSBP1, NUCLEOLIN, CLTCL1, SF3B3, RPS9, SNRPA, BRIX1, MTHFD1, RPLP2, CCT2, HNRNPA2B1, RPL26L1, AMPD1, HSP90AA1, KRT14, RPS10, EIF6, TPI1, EEF1A1, ATG4B, EEF1B2, H2BC13, KRT16, IGF2BP1, RPS7,
RPL18, FLCN, H4C6, PRDX3, RPL6, DHX57, HNRNPA3, PRDX4, NUP210, MATR3, DDX5, NEDD4L, COPS5, ELAVL1, CALR, ENO2, NPM1, RPL12, BCAS2, SFPQ, SNRPC, RPL30, SRRM2, TMEM160, RPL13,
IGF2BP2, FBXW8, NEK9, PABPC4, CSTB, RPL36, HNRNPAB, TRAF1, HNRNPUL1, SLK, RO60, LGMN, EXOSC4, LYAR, HNRNPL, RCN2, RPS20, ACTB, ARG1, COXFA4, KRT13, UNC80, RBM28, HSPA1B, SRSF7,
HNRNPA1, RPS3, HNRNPA0, SLC25A5, HADHB, PYCR3, RPS4X, TP53, USP7, BAG6, NSMAF, RFC5, HSPA7, KYAT3, C18orf32, RPS2, RPF2, WDR77, PDIA6, PPP2R1A, TRA2A, PLOD3, MDH2, RPL11, ALB,
SPTAN1, DSP, YTHDC2, SDHA, APP, NUP88, GRB2, RPL10A, COA6, RPL22, TDRD12, SMG5, HNRNPK, HSPA6, PPA1, NCOA7, RPS25, MIF, CDC5L, FTSJ3, PDHB, HLA-B, RPL14, PPIA, PRH2,
RPL4, LGALS3BP, PCBD1, HNRNPU, RPL18A, PPP1CC, DKC1, CCT4, TOP1, YBX1, PFN1, U2SURP, SNRNP200, TIA1, RPL37A, DGAT2L7P, EEF1G, RPLP1, HSD17B4, DNAAF4, GRSF1, DAP3, GAR1, PRKCZ, SEC24B,
PPP2CA, GTF2I, CTSA, EXOSC2, UBA52, CCT5, CUL9, CDKN2A, TBC1D15, PRDX1, THOC6, PWP1, EXOSC1, H1-0, KRT24, CUL4B, HNRNPH3, XRN2, HNRNPH2, IPO5, KRT1, RABGAP1, SNRPE, RPL23, RPL15,
PRDX2, NIPSNAP1, WBP2, SEC24A, NEDD4, POFUT2, KHSRP, YTHDF2, PPP2R2B, DDX1, HNRNPR, ACTBL2, RTCB, RPL23A, VIM, H2AC4, NIP7, BCKDHA, OLA1, HSPA5, HNRNPD, DAZAP1, RBBP4, FUS, FASN,
DHX30, PDXK, PRKAA1, MPP2, ALDH3A2, SMARCB1, PRPF19, NUDT21, EWSR1, HSPD1, CPSF1, ACACA, ILF2, C8orf33, AIFM1, DDX24, RBM39, SMG7, GSTP1, PABPC1, LSM2, FBL, ILF3, TXN, YWHAQ,
ATP5F1B, RBX1, DUT, DHX15, PRKCI, CHD4, RBM14, CAND1, MDM2, COLGALT1, CCDC8, PRPF6, SQSTM1, XRCC5, GABARAP, SNRPD3, RCBTB1, U2AF2, BAG4, H1-2, KCNH2, KRT75, RPS17, EXOSC10, SNRPD1,
TUBB1, CUL7, SLC25A3, H2AZ2, PSMC4, CCT8, CLTC, WDFY3, NIPSNAP2, MTREX, SNRNP70, POLR1A, KRT6C, PLRG1, HSPE1, TEX10, RPL3, RAB3GAP2, U2AF1, H1-10, TNRC6B, RPS5, RPL10L, HECW2, NXF1,
TUBB2A, SERBP1, RPL27, SRSF5, TUBA1C, YBX3, SNRPB, RNF2, PRKDC, PRKAG1, HNRNPM, TSR1, SNRPG, RPLP0, HSD17B10, MOV10, GPC4, PUF60, G3BP1, TCP1, CBS, MSH6, TRAP1, GLA, CUL1,
TIMM50, NAP1L1, IARS1, NKRF, YWHAG, PPM1G, NOP2, KEAP1, RPL21, SEC23B, SKP1, GPC6, LARP1, PTBP1, NEDD8, GAPDH, HSP90AB1, FAU, KRT2, HSPA1L, CTPS1, HSPH1, RPS16, SRSF1, TP53BP1,
SNRPD2, HNRNPDL, HSDL2, SLC25A6, DNAJC10, RPL10, PSMB1, LRRK1, ENO1, RPS24, CAD, EEF1A2, RPL31, KBTBD6, CPSF6, ATG7, SSR4, YAE1, TSR2, CCT7, EXOSC9, RPS18, TSPYL4, SDHB, SEC24C,
RBMXL2, RPS8, SRSF10, NUDT1, KRT9, HSP90AA2P, CKB, HAT1, SSB, GRWD1, GMPPA, DDB1, TUBA4A, EEF2, MCM3, KRT10, GFAP, HACD3, RPS6, STBD1, COPS4, EFTUD2, RNMT, RRS1, KRT71,
GABARAPL2, TIAL1, TSPAN10, CNN3, CBR3, BAG2, ZNF510, AHCY, HPRT1, RPL24, TUFM, BMI1, DDX27, SEC23A, RSL1D1, SF3B1, ZC3HAV1L, XRCC6, TUBB4B, DDX3X, RPS23, PCBP1, HNRNPH1, HSPA8, RPL28,
HSP90B1, USP28, TFG, HNRNPF, DDX21, LLGL1, RPL5, SRSF3, HSPA4, ATP5F1A, PLOD1, EIF4A1, FNIP1, RANBP6, TEFM, HNRNPC, RPS13, RRP1, HSPA9, YWHAE, CCT3, RPS15A, CUL3, HADHA, RPL7A,
SYNCRIP, MYBBP1A, UBC, ATG3, DHX9, PSME3, DDX17, YWHAZ, RPL8, ATP1A2, IGF2BP3, EIF5A, TUBB, KRT5, H2BC21, CCT6A, TAF15, DNAJA1, ZC3H4, RPL7L1, GNL3, NRF1, RPL19, TUBB3, HP1BP3,
RPS14, C1QBP
